Organism: Xenopus tropicalis
Source: Gene Ontology annotations
Aspect: molecular function
Further genes annotated only to more specific terms: 1357
Evidence codes: IEA electronic annotation; ISS sequence or structural similarity

Genes annotated directly (1):
- chfr (checkpoint with forkhead and ring finger domains, E3 ubiquitin protein ligase): enables, ISS

Genes annotated directly: enables, IEA (699):
LOC108645367, dapk3, pak3, kif21b, kif3b, LOC116407992, atp1a3, cars2, LOC108647598, pikfyve, polr2d, tyro3, LOC108645640, rrm1, LOC101730911, prkcql.8, ntrk2, cdk13, csnk1g1, LOC116408588, LOC116411778, kif2a, LOC101733833, LOC101734323, srpk1,
map3k15, tnk2l, kif9, mok, pkn1l, atp13a4, atp2c1, map2k5, lrrk2, LOC100490298, kif23, ret, pkn2l.2, mapk13, LOC116408836, LOC100493584, oxsr1, atp8b1, plk2, csk, atp7a, sgk3, LOC116412353, vars1, lars2,
wars2, pkn2l.4, LOC101732991, csnk1d, sars2, fgr, camk2g, LOC116407994, LOC108645541, rimkla, limk2, tlk1, kif2c, mark3, pip5k1b, prkd1, LOC116412009, cdk10, LOC105947584, blk, aarsd1, prkaca, btk, LOC116410902, stk35,
map3k2, cdk4, speg, LOC101732489, epha6, chek1, mapk11, hipk3, tnik, prkcb, frk, ttbk1, atp2b1, lats2, atp11b, LOC100485739, ripk3l.2, blvra, pcca, stk32b, pskh1, ephb3, mapk12 (provisional), sbk1l, LOC116412410,
csnk1e, atp2b4, LOC105945465, map3k14, yes1, LOC101730448, kif5b, LOC116410994, rock2, alk, stk25, ptk2b, acvrl1, pim1, prkci, atp8b4, LOC108648813, kdrl, kif1c, LOC116409467, LOC100492960, atp10a, mapkapk3, wee1, LOC101734217,
pola1, jak1, ripk3, aurka, LOC116411095, nek8, ikbke, srpk2, ephb1, dars2, LOC101734907, kif19, kif27, iars2, kif1b, csnk2a1, LOC116406782, stk11, lmtk3, map3k9, kif22, LOC116412350, LOC116412366, atp2a1, nim1k,
LOC116407828, atp2b2, gsk3b, LOC108645636, akt1, cit, epha7, lars1, LOC116407776, XB994119, LOC116412457, mink1, adss2, atp2a3, LOC101730416, iars1, yars1, ttbk2, cdkl4, eif2ak4, tnni3k, camk1, raf1, kit, dclk1,
tars2, mylk3, dmc1, tesk1, cdc42bpb, cdk15, ntrk3, ripk4, sbk3, impdh1, LOC116407843, LOC116412239, XB5772073, mapk12, pak6, kif26a, cdk9, tgfbr1, atp9a, LOC116407930, atp8a2, LOC116406486, pdgfrb, LOC116410975, LOC116409826,
LOC105947819, jak3, rps6ka1, yars2, mark2, phkg1, erbb4, LOC101734398, LOC116410899, epha8, nek1, LOC100490157, pip4k2b, LOC101731023, LOC100494592, LOC116406499, syk, kif18b, pkn2, kalrn, LOC100487973, LOC116407505, cenpe, mccc1, matk,
grk7, igf1r, acaca, nuak1, lck, LOC116412446, kif19l, wars1, fer, gsk3a, aurkb, exosc10, epha2, prkcdl.6, LOC101731388, LOC101733271, mapk14, LOC100496389, LOC101734833, irak4, LOC116411776, LOC101735014, LOC101731784, nek4, nlk.2,
LOC100494929, LOC100497344, acacb, brsk1, prkcdl, nt5e, prkcz, sbk1, cps1, erbb2, kif18a, cdk19, insrr, LOC101731553, taok3, sik1, camk2a, LOC116408267, prkaa1, atp13a5, blm, LOC108648893, cdkl2, LOC116407080, kif24,
ulk3, LOC108648814, dhdhl, kif7, atp13a2, hipk1, ros1, ltk, prkcql.11, dmpk, prkcql.6, pole, kars1, limk1, nek5, LOC116410877, mknk1, ptk2, stk38l, csnk2a2, grk1, kif15, prkca, ripk3l, atp11a,
LOC116410549, pnck, map2k6, atp1a1, atp1a2, LOC116407783, tars3, plk5, LOC116407962, mylk4, kif6, kif3a, dyrk1a, taok2, cdk5, pkn2l.6, XB991286, mars1, nt5c1a, tars1, eif2ak1, LOC116410516, stk32a, prkcdl.3, LOC116409665,
pask, LOC116406699, rimklb, rars1, cars1, cdc7, mapk6, fgfr1, aars2, atp4a, pip5kl1, acvr1c, flt3, LOC100495736, eprs1, nlk, fes, pkn2l.5, zap70, src, atp10b, clk2, aars1, tgfbr2l, kif20a,
kif17, map3k10, LOC101731094, sgk1, map2k4, prkx, mark1, cdk18, atp10d, LOC116410913, camk1d, LOC100489248, pak4, stard9, cdk14, LOC101734648, pkn2l, crcp, nars1, taok1, LOC116410992, fgfr4, kif28, LOC116407822, irak1,
fars2, LOC116408602, sik3, fyn, dyrk2, haspin, tie1, LOC101735006, pip4k2a, cdkl5, egfr, stk26, ptk6, stk35l, LOC101731840, cdk16, dclk2, LOC105948124, mertk, LOC116408587, LOC100490836, LOC116408051, LOC100494858, hunk, LOC100495971,
grk6, cdc42bpa, LOC116411737, LOC116410995, LOC101732914, lmtk2, braf, kif5c, LOC101735020, mrpl39, bmpr1b, camk2b, atp13al, tesk2, LOC101733045, prkg1, cdk6, LOC100498287, LOC116407608, epha3, LOC116407819, nars2, met, pkn1, LOC100497432,
fgfr2, LOC105947023, XB5953084, rps6ka2, map3k4, clk3, snrk, mark4, mapk15, jak2, LOC116411996, LOC101734329, pdgfra, LOC101731405, qars1, prkcd, LOC101734839, kif5a, LOC116407991, adss1, vars2, prkcq, nek7, map4k3, LOC100490294,
LOC101730833, prkcdl.1, kif13b, LOC100490663, tec, LOC100491469, flt4, LOC116408269, atp13a5l, LOC100495168, cilk1, kif20b, trank1, abl2, aatk, atp13a3, pak1, obscn, pdik1l, farsa, tek, srms.2, kif4a, LOC100488761, LOC100491511,
acvr1, stk38, prkce, cdk7, kifc3, clk1, csnk1a1, rars2, dhdh, LOC101733298, LOC116409475, atp9b, vrk1, epha5, nek2l, tyk2, itpk1, LOC116407506, cdc42bpg, stk32c, bmpr2, LOC116407784, LOC116408600, LOC105947923, lyn,
kif21a, LOC101733987, cdk17, gmps, pip5k1c, cdk2, sbk1l2, LOC100488469, mapk4, grk5, hipk2, atp8a1, mars2, LOC101735024, gars1, mylk, prkcdl.2, tnk2, wrn, LOC116411987, map3k22, LOC101731974, atp2c2, abl1, mapk1,
pak2, rps6kb1, mos, slk, prkcql, prkcdl.5, kif14, mapk7, map2k1, pkmyt1, LOC100487273, pold1, LOC101732819, rps6ka5, tgfbr2, axl, impdh2, camk4, LOC101732209, LOC105946896, LOC116408346, prkcql.10, atp13a1, camk1g, musk,
LOC116408777, LOC101733758, rps6ka4l, LOC100485686, LOC116407815, plk4, farsb, pip5k1a, LOC116411774, LOC116408603, carns1, lats1, pdpk1, myo3a, LOC116411623, atp11c, ears2, cdk12, gfod1, stk24, eif2ak2, map4k1, itk, ulk2, hck,
pkn3, brsk2, tlk2, LOC108648793, kdr, rev3l, LOC108646241, map3k1, LOC100486333, map3k3, araf, kif16b, atp8b3, map3k19, ephb4, LOC105946627, cad, LOC116412384, stk17a, akt2, LOC116407520, camkk2, kif13a, map4k5, kif3c,
mak, mapkapk2, csnk1g3, epha4, prkcql.3, map4k4, atp2a2, csnk1g2, insr, pim3, dyrk3, ntrk1, gfod2, ulk1, prkaa2, nrk, LOC105948372, kifc2, srpk3, LOC116411986, stk33, LOC116410990, dyrk1a.2, dalrd3, kif26b,
nek3, map3k5, atp13a5l.3, rps6ka3, phkg2, dapk1, LOC100494846, rock1, csf1r, LOC108645754, rps6ka4, stk3, LOC116409704, LOC116407820, LOC100496269, LOC101731335, prkcql.4, cdkl1, mylkl, atp7b, eif2ak3, gart, nek10, rad51, xkr7,
stk39, nek6, LOC101730247, cdk1, LOC100498055, prkacb, sgk2, plk3, kifc1, prkg2, atp2b3, grk4, atp13a5l.2, pars2, LOC101732266, atp12al, LOC101733770, nuak2, LOC101732451, pskh2, tbk1, LOC101730772, bub1, rmi1, LOC100485259,
LOC116410991, sbk2, sars1, fgfr3, ttk, prkd3, LOC100485970, LOC116410958, camk2d, map3k7, dapk2, bmpr1a, kif1a, sik2, prkcg, dclk3, kif14l, LOC101732252, LOC101731454, rps6ka6, dars1, grk3, prkch, acvr1b

GO term: nucleotide binding
Binding to a nucleotide, any compound consisting of a nucleoside that is esterified with (ortho)phosphate or an oligophosphate at any hydroxyl group on the ribose or deoxyribose.
Identifier: GO:0000166
Parent terms: is a nucleoside phosphate binding; is a heterocyclic compound binding
Child terms with annotated genes: methyl-CpG binding (7); purine nucleotide binding (1951); cyclic nucleotide binding (18); ribonucleotide binding (1888); flavin adenine dinucleotide binding (87)
